Organism: Homo sapiens
Source: miEAA, miRTarBase mature

microRNAs (8):
hsa-miR-1304-3p, hsa-miR-1306-5p, hsa-miR-24-3p, hsa-miR-378a-5p, hsa-miR-4284, hsa-miR-4772-3p, hsa-miR-660-3p, hsa-miR-6890-3p

microRNA set: NXPE2
